GO term: regulation of toll-like receptor 4 signaling pathway
Species: Bos taurus
Database: Gene Ontology annotations
Description: Any process that modulates the frequency, rate, or extent of toll-like receptor 4 signaling pathway.
Identifier: GO:0034143
Synonyms: regulation of TLR4 signaling pathway; regulation of toll-like receptor 4 signalling pathway
Parent terms: is a regulation of pattern recognition receptor signaling pathway
Regulates: regulates toll-like receptor 4 signaling pathway
Child terms with annotated genes: negative regulation of toll-like receptor 4 signaling pathway (4); positive regulation of toll-like receptor 4 signaling pathway (11)
Aspect: biological process
Evidence codes: IEA electronic annotation

Genes annotated directly (1):
- APPL2 (adaptor protein, phosphotyrosine interacting with PH domain and leucine zipper 2): involved in, IEA

Further genes annotated to more specific terms (15):
LBP LYN IFI35 TIRAP TICAM2 ZNRF1 WDFY1 NR1H3 PTPN22 CD14 RAB7B TRIM32 TAX1BP1 F2RL1 BPIFB1
